4th branchial arch mesenchyme derived from neural crest
Mus musculus, Alliance of Genome Resources curated wild-type expression

Identifier: EMAPA:16772
Parent terms: is a branchial arch mesenchyme derived from neural crest; part of 4th branchial arch mesenchyme
Aspect: anatomical structure

Genes expressed here (4):
- Crabp1 (cellular retinoic acid binding protein I): (TS17, RNA in situ) PMID:21246655; (TS17, immunohistochemistry) PMID:1966832
- Msx1 (msh homeobox 1): (TS18, RNA in situ) PMID:1358591
- Msx2 (msh homeobox 2): (TS18, RNA in situ) PMID:1358591
- Plxna2 (plexin A2): (TS19, RNA in situ) PMID:15951419
